# BIOCARTA_MCM_PATHWAY

Organism: Rattus norvegicus
Source: MSigDB C2, Enrichment Map gene sets
Note: members projected from human orthologs

Genes (18):
- Ccne1 (cyclin E1)
- Cdc6 (cell division cycle 6)
- Cdk2 (cyclin dependent kinase 2)
- Cdkn1b (cyclin-dependent kinase inhibitor 1B)
- Cdt1 (chromatin licensing and DNA replication factor 1)
- Kitlg (KIT ligand)
- Mcm2 (minichromosome maintenance complex component 2)
- Mcm3 (minichromosome maintenance complex component 3)
- Mcm4 (minichromosome maintenance complex component 4)
- Mcm5 (minichromosome maintenance complex component 5)
- Mcm6 (minichromosome maintenance complex component 6)
- Mcm7 (minichromosome maintenance complex component 7)
- Orc1 (origin recognition complex, subunit 1)
- Orc2 (origin recognition complex, subunit 2)
- Orc3 (origin recognition complex, subunit 3)
- Orc4 (origin recognition complex, subunit 4)
- Orc5 (origin recognition complex, subunit 5)
- Orc6 (origin recognition complex, subunit 6)
